Organism: Rattus norvegicus
Source: Gene Ontology annotations
Aspect: biological process
Evidence codes: IEA electronic annotation; ISO sequence orthology

Genes annotated directly (1):
- Nrp1 (neuropilin 1): involved in, IEA; ISO

Further genes annotated to more specific terms (2):
- Sema3a (semaphorin 3A)
- Taok2 (TAO kinase 2)

GO term: basal dendrite development
The process whose specific outcome is the progression of a basal dendrite over time, from its formation to the mature structure.
Identifier: GO:0150018
Parent terms: is a dendrite development
Child terms with annotated genes: basal dendrite morphogenesis (3)
